Organism: Pseudomonas aeruginosa PAO1
Source: Gene Ontology annotations
Aspect: biological process
Evidence codes: IEA electronic annotation

Genes annotated directly (1):
- PA0715 (hypothetical protein): involved in, IEA

GO term: RNA-templated DNA biosynthetic process
A DNA biosynthetic process that uses RNA as a template for RNA-dependent DNA polymerases (e.g. reverse transcriptase) that synthesize the new strand.
Identifier: GO:0006278
Synonyms: RNA-dependent DNA biosynthetic process
Parent terms: is a DNA biosynthetic process
